# OPTN

Organism: Homo sapiens
Source: miEAA, miRTarBase mature

microRNAs (27):
- hsa-miR-122-5p
- hsa-miR-1237-3p
- hsa-miR-1248
- hsa-miR-1307-3p
- hsa-miR-143-5p
- hsa-miR-17-3p
- hsa-miR-17-5p
- hsa-miR-215-3p
- hsa-miR-2276-5p
- hsa-miR-3135b
- hsa-miR-335-5p
- hsa-miR-3652
- hsa-miR-3667-3p
- hsa-miR-4279
- hsa-miR-4430
- hsa-miR-4638-5p
- hsa-miR-500b-3p
- hsa-miR-504-3p
- hsa-miR-5698
- hsa-miR-6499-3p
- hsa-miR-6734-3p
- hsa-miR-6741-3p
- hsa-miR-6773-3p
- hsa-miR-6868-3p
- hsa-miR-6879-3p
- hsa-miR-9-5p
- hsa-miR-92a-3p
